Organism: Homo sapiens
Source: miEAA, GO Annotations mature

microRNAs (7):
- hsa-miR-34b-5p
- hsa-miR-199a-5p
- hsa-miR-214-3p
- hsa-miR-208a-3p
- hsa-miR-20a-5p
- hsa-miR-17-5p
- hsa-miR-34c-5p

microRNA set: positive regulation of cardiac muscle hypertrophy in response to stress (GO:1903244)
